# ferroptosis

Organism: Homo sapiens
Source: Gene Ontology annotations
Aspect: biological process
Evidence codes: IEA electronic annotation; ISS sequence or structural similarity

A programmed cell death characterized morphologically by the presence of smaller than normal mitochondria with condensed mitochondrial membrane densities, reduction or vanishing of mitochondria crista, and outer mitochondrial membrane rupture. Activation of mitochondrial voltage-dependent anion channels and mitogen-activated protein kinases, upregulation of endoplasmic reticulum stress, and inhibition of cystine/glutamate antiporter are involved in the induction of ferroptosis. This process is characterized by the accumulation of lipid peroxidation products and lethal reactive oxygen species (ROS) derived from iron metabolism. Glutathione peroxidase 4 (GPX4), heat shock protein beta-1, and nuclear factor erythroid 2-related factor 2 function as negative regulators of ferroptosis by limiting ROS production and reducing cellular iron uptake, respectively. In contrast, NADPH oxidase and p53 act as positive regulators of ferroptosis by promotion of ROS production and inhibition of expression of SLC7A11 (a specific light-chain subunit of the cystine/glutamate antiporter), respectively. Misregulated ferroptosis has been implicated in multiple physiological and pathological processes.

Genes annotated directly (3):
- GPX4 (glutathione peroxidase 4): involved in, IEA
- NINJ1 (ninjurin 1): involved in, ISS
- PRNP (prion protein (Kanno blood group)): involved in, IEA

Identifier: GO:0097707
Parent terms: is a programmed cell death
